Organism: Homo sapiens
Source: DisGeNET, all sources
Class: Disease or Syndrome

Score 0.1 to 0.3 (7):
PPP1R15A, HBA1, HBA2, HBB, HBG1, HBG2, HAMP

Score below 0.1, mostly text-mined (128):
- HBFQTL2 (hereditary persistence of fetal hemoglobin, heterocellular)
- AHSP (alpha hemoglobin stabilizing protein)
- PMCH (pro-melanin concentrating hormone)
- SEA (S13 erythroblastosis (avian) oncogene homolog)
- G6PD (glucose-6-phosphate dehydrogenase)
- HFE (homeostatic iron regulator)
- EPO (erythropoietin)
- GDF15 (growth differentiation factor 15)
- VDR (vitamin D receptor)
- KLF1 (KLF transcription factor 1)
- CTAA1 (cataract, anterior polar 1)
- GH1 (growth hormone 1)
- HBZ (hemoglobin subunit zeta)
- LNPEP (leucyl and cystinyl aminopeptidase)
- SERPINB6 (serpin family B member 6)
- HACD1 (3-hydroxyacyl-CoA dehydratase 1)
- CAP1 (cyclase associated actin cytoskeleton regulatory protein 1)
- SORBS1 (sorbin and SH3 domain containing 1)
- BRD4 (bromodomain containing 4)
- TMPRSS6 (transmembrane serine protease 6)
- RN7SL263P (RNA, 7SL, cytoplasmic 263, pseudogene)
- FAS (Fas cell surface death receptor)
- CSF3 (colony stimulating factor 3)
- FXN (frataxin)
- GATA1 (GATA binding protein 1)
- HP (haptoglobin)
- IL6 (interleukin 6)
- ITGB1 (integrin subunit beta 1)
- TNFRSF11B (TNF receptor superfamily member 11b)
- SERPINA1 (serpin family A member 1)
- SCT (secretin)
- SLC4A1 (solute carrier family 4 member 1 (Diego blood group))
- TFRC (transferrin receptor)
- HBS1L (HBS1 like translational GTPase)
- BCL11A (BCL11 transcription factor A)
- UGT1A1 (UDP glucuronosyltransferase family 1 member A1)
- IFNL3 (interferon lambda 3)
- ABO (ABO, alpha 1-3-N-acetylgalactosaminyltransferase and alpha 1-3-galactosyltransferase)
- ACVR2B (activin A receptor type 2B)
- AFP (alpha fetoprotein)
- APEX1 (apurinic/apyrimidinic endodeoxyribonuclease 1)
- APOE (apolipoprotein E)
- SERPINC1 (serpin family C member 1)
- ATRX (ATRX chromatin remodeler)
- B2M (beta-2-microglobulin)
- RUNX1 (RUNX family transcription factor 1)
- CD1B (CD1b molecule)
- CD1C (CD1c molecule)
- MS4A1 (membrane spanning 4-domains A1)
- CD28 (CD28 molecule)
- TNFRSF8 (TNF receptor superfamily member 8)
- CD34 (CD34 molecule)
- CPB2 (carboxypeptidase B2)
- CRP (C-reactive protein)
- CST3 (cystatin C)
- CTLA4 (cytotoxic T-lymphocyte associated protein 4)
- CYP2E1 (cytochrome P450 family 2 subfamily E member 1)
- CYP3A4 (cytochrome P450 family 3 subfamily A member 4)
- DLX4 (distal-less homeobox 4)
- DMRT1 (doublesex and mab-3 related transcription factor 1)
- DNTT (DNA nucleotidylexotransferase)
- PHC1 (polyhomeotic homolog 1)
- F2 (coagulation factor II, thrombin)
- FN1 (fibronectin 1)
- GABPA (GA binding protein transcription factor subunit alpha)
- GCG (glucagon)
- GPT (glutamic--pyruvic transaminase)
- GSR (glutathione-disulfide reductase)
- HBD (hemoglobin subunit delta)
- HLA-A (major histocompatibility complex, class I, A)
- HLA-B (major histocompatibility complex, class I, B)
- HLA-DRB1 (major histocompatibility complex, class II, DR beta 1)
- HMGB1 (high mobility group box 1)
- HPFH2 (hereditary persistence of fetal hemoglobin, heterocellular, Indian type)
- HPX (hemopexin)
- IFNA2 (interferon alpha 2)
- IFNG (interferon gamma)
- IGF1 (insulin like growth factor 1)
- IGHG3 (immunoglobulin heavy constant gamma 3 (G3m marker))
- IL3 (interleukin 3)
- ITGA2B (integrin subunit alpha 2b)
- JAK2 (Janus kinase 2)
- EPCAM (epithelial cell adhesion molecule)
- CD46 (CD46 molecule)
- MYB (MYB proto-oncogene, transcription factor)
- MYH9 (myosin heavy chain 9)
- NFE2L2 (NFE2 like bZIP transcription factor 2)
- SLC11A2 (solute carrier family 11 member 2)
- PC (pyruvate carboxylase)
- POLA1 (DNA polymerase alpha 1, catalytic subunit)
- PGD (phosphogluconate dehydrogenase)
- PROS1 (protein S)
- PSMB6 (proteasome 20S subunit beta 6)
- PTH (parathyroid hormone)
- RAD21 (RAD21 cohesin complex component)
- UPF1 (UPF1 RNA helicase and ATPase)
- RHCE (Rh blood group CcEe antigens)
- SOD1 (superoxide dismutase 1)
- TNF (tumor necrosis factor)
- TRV-AAC1-4 (tRNA-Val (anticodon AAC) 1-4)
- VCAM1 (vascular cell adhesion molecule 1)
- YY1 (YY1 transcription factor)
- NPRL3 (NPR3 like, GATOR1 complex subunit)
- NOG (noggin)
- PRG4 (proteoglycan 4)
- PROCR (protein C receptor)
- SEPTIN9 (septin 9)
- CADM1 (cell adhesion molecule 1)
- CHMP2B (charged multivesicular body protein 2B)
- NAAA (N-acylethanolamine acid amidase)
- HPGDS (hematopoietic prostaglandin D synthase)
- DLL1 (delta like canonical Notch ligand 1)
- SLC40A1 (solute carrier family 40 member 1)
- KRT20 (keratin 20)
- UGT1A10 (UDP glucuronosyltransferase family 1 member A10)
- UGT1A8 (UDP glucuronosyltransferase family 1 member A8)
- UGT1A7 (UDP glucuronosyltransferase family 1 member A7)
- UGT1A6 (UDP glucuronosyltransferase family 1 member A6)
- UGT1A4 (UDP glucuronosyltransferase family 1 member A4)
- CD177 (CD177 molecule)
- KIDINS220 (kinase D interacting substrate 220)
- EGLN2 (egl-9 family hypoxia inducible factor 2)
- EGLN3 (egl-9 family hypoxia inducible factor 3)
- ZFPM1 (zinc finger protein, FOG family member 1)
- LINC01193 (long independently transcribed non-coding RNA 1193)
- LILRA5 (leukocyte immunoglobulin like receptor A5)
- MIR144 (microRNA 144)
- RAB4B-EGLN2 (RAB4B-EGLN2 readthrough (NMD candidate))

Disease: Thalassemia
UMLS: C0039730
